Organism: Homo sapiens
Source: miEAA, miRTarBase mature

microRNAs (5):
- hsa-miR-375-3p
- hsa-miR-34a-5p
- hsa-miR-421
- hsa-miR-320b
- hsa-miR-320a-3p

microRNA set: CMAS
